lipoproteins, hdl
Homo sapiens, Harmonizome dataset GAD Gene-Disease Associations

disease cluster belonging to disease group metabolic (Genetic Association Database)

Set type: disease
Association: gene-disease associations curated from genetic association studies
Measurement: genetic association by data aggregation from genome-wide association and other genetic association studies

Genes (60):
TMEM208, PCDH15, NOL3, COL27A1, TTC39B, ENKD1, ZPR1, FBXL9P, LPL, PLEKHG4, RETREG1, HAS3, DPEP2, LRRC36, CCSER1, RYR2, RAPSN, E2F4, PLTP, VPS4A, PTPRJ, HNF4A, FADS1, DDB2, CTCF,
MADD, EXOC3L1, NUTF2, APOB, PSMD1, DPP10, SNTB2, CTNNA2, PABPC4, GALNT2, FHOD1, SMPD3, CMYA5, DPEP3, METTL16, C16orf86, LEUTX, ABCA1, ELMO3, DNAJC3, DNTTIP1, SLC9A5, GFOD2, TMPRSS2, LIPC,
ACP2, PRMT7, NFATC3, KCTD19, NR1H3, CETP, MACF1, MYO1H, PLA2G15, DIAPH3
